autosomal recessive congenital ichthyosis 5
Rattus norvegicus, Alliance of Genome Resources disease annotations

An autosomal recessive congenital ichthyosis characterized by fine white or greyish-white scales, hyperkeratosis, moderate acanthosis, and moderate parakeratosis that has material basis in homozygous mutation in the CYP4F22 gene on chromosome 19p13.

Identifier: DOID:0060714
Synonyms: ARCI5; autosomal recessive congenital nonlamellar and nonerythrodermic ichthyosis; CYP4F22-RELATED CONDITION; ichthyosis congenita 3; ichthyosis congenita III; lamellar ichthyosis 3
Parent terms: is a autosomal recessive congenital ichthyosis
Evidence codes: IEA electronic annotation

Associated genes (1):
- Cyp4f39 (cytochrome P450, family 4, subfamily f, polypeptide 39): implicated via orthology, IEA based on CYP4F22 (Hsa)
